Organism: Homo sapiens
Source: Harmonizome dataset Sanger Dependency Map Cancer Cell Line Proteomics
Set type: cell line
Association: gene-cell line associations by differential expression of genes across cell lines
Measurement: protein expression by mass spectrometry

Higher abundance (99):
- ABHD6 (abhydrolase domain containing 6, acylglycerol lipase)
- ACAD8 (acyl-CoA dehydrogenase family member 8)
- ACIN1 (apoptotic chromatin condensation inducer 1)
- ACTR8 (actin related protein 8)
- AHNAK2 (AHNAK nucleoprotein 2)
- AMPD2 (adenosine monophosphate deaminase 2)
- ANKRD30B (ankyrin repeat domain 30B)
- ARHGAP30 (Rho GTPase activating protein 30)
- ARID1A (AT-rich interaction domain 1A)
- ATP2A3 (ATPase sarcoplasmic/endoplasmic reticulum Ca2+ transporting 3)
- B3GALT6 (beta-1,3-galactosyltransferase 6)
- BCL11B (BCL11 transcription factor B)
- BEND3 (BEN domain containing 3)
- BIRC6 (baculoviral IAP repeat containing 6)
- BLM (BLM RecQ like helicase)
- BYSL (bystin like)
- CDC26 (cell division cycle 26)
- CENPV (centromere protein V)
- CHAF1A (chromatin assembly factor 1 subunit A)
- CHD3 (chromodomain helicase DNA binding protein 3)
- CLCA1 (chloride channel accessory 1)
- CNTLN (centlein)
- DDX19A (DEAD-box helicase 19A)
- DPF2 (double PHD fingers 2)
- DRC11 (dynein regulatory complex subunit 11)
- EFNB1 (ephrin B1)
- EIF4G3 (eukaryotic translation initiation factor 4 gamma 3)
- ELF1 (E74 like ETS transcription factor 1)
- EPHB4 (EPH receptor B4)
- EXOC6B (exocyst complex component 6B)
- FABP5P11 (fatty acid binding protein 5 pseudogene 11)
- FSAF1 (40S small subunit processome assembly factor 1)
- GAP43 (growth associated protein 43)
- GATAD2B (GATA zinc finger domain containing 2B)
- GATC (glutamyl-tRNA amidotransferase subunit C)
- GEMIN4 (gem nuclear organelle associated protein 4)
- HMGN1 (high mobility group nucleosome binding domain 1)
- HMGN2 (high mobility group nucleosomal binding domain 2)
- HNRNPA1 (heterogeneous nuclear ribonucleoprotein A1)
- HNRNPH1 (heterogeneous nuclear ribonucleoprotein H1)
- INTS9 (integrator complex subunit 9)
- KDSR (3-ketodihydrosphingosine reductase)
- LPGAT1 (lysophosphatidylglycerol acyltransferase 1)
- LRRC4B (leucine rich repeat containing 4B)
- MAGED1 (MAGE family member D1)
- MFAP1 (microfibril associated protein 1)
- MTERF3 (mitochondrial transcription termination factor 3)
- NCOA5 (nuclear receptor coactivator 5)
- NCOA7 (nuclear receptor coactivator 7)
- NKRF (NFKB repressing factor)
- NME4 (NME/NM23 nucleoside diphosphate kinase 4)
- NONO (non-POU domain containing octamer binding)
- NR0B1 (nuclear receptor subfamily 0 group B member 1)
- OPTN (optineurin)
- PALM (paralemmin)
- PHC1 (polyhomeotic homolog 1)
- PHF6 (PHD finger protein 6)
- PHIP (PHIP subunit of CUL4-Ring ligase complex)
- PNO1 (partner of NOB1 homolog)
- POLR3F (RNA polymerase III subunit F)
- PRPF38A (pre-mRNA processing factor 38A)
- PRPF38B (pre-mRNA processing factor 38B)
- PRR3 (proline rich 3)
- PTPRS (protein tyrosine phosphatase receptor type S)
- RAE1 (ribonucleic acid export 1)
- RBM10 (RNA binding motif protein 10)
- RBM12B (RNA binding motif protein 12B)
- RBM15 (RNA binding motif protein 15)
- RBM4B (RNA binding motif protein 4B)
- RBM6 (RNA binding motif protein 6)
- RBM8A (RNA binding motif protein 8A)
- RBMX (RNA binding motif protein X-linked)
- RNF2 (ring finger protein 2)
- SAMD1 (sterile alpha motif domain containing 1)
- SFPQ (splicing factor proline and glutamine rich)
- SIRT5 (sirtuin 5)
- SLC25A29 (solute carrier family 25 member 29)
- SLFN11 (schlafen family member 11)
- SMARCC1 (SWI/SNF related BAF chromatin remodeling complex subunit C1)
- SMARCD1 (SWI/SNF related BAF chromatin remodeling complex subunit D1)
- SMARCE1 (SWI/SNF related BAF chromatin remodeling complex subunit E1)
- SNW1 (SNW domain containing 1)
- SPIN1 (spindlin 1)
- SRSF3 (serine and arginine rich splicing factor 3)
- TCF20 (transcription factor 20)
- TGM3 (transglutaminase 3)
- TTC22 (tetratricopeptide repeat domain 22)
- UBTF (upstream binding transcription factor)
- VPS11 (VPS11 core subunit of CORVET and HOPS complexes)
- WAC (WW domain containing adaptor with coiled-coil)
- XYLT2 (xylosyltransferase 2)
- YEATS4 (YEATS domain containing 4)
- ZC3H11A (zinc finger CCCH-type containing 11A)
- ZC3H18 (zinc finger CCCH-type containing 18)
- ZMYM4 (zinc finger MYM-type containing 4)
- ZMYND8 (zinc finger MYND-type containing 8)
- ZNF292 (zinc finger protein 292)
- ZNF326 (zinc finger protein 326)
- ZNF428 (zinc finger protein 428)

Lower abundance (99):
ABHD14B, ACSL4, ACTL9, ACTN2, ACTR3, ALDH7A1, APOLD1, ARFGAP3, ARHGAP1, ARMC8, ATF2, ATP1B1, AUP1, BET1L, BLVRB, CCSER2, CDC42, CHMP2A, CLTC, COXFA4L3, CSNK1A1, CTDP1, CTSZ, DDX41, DNAJB2,
EGLN1, EHBP1L1, ERLEC1, EXOC5, FUT8, GLUD1, GMPPB, GNG12, GSE1, GSTK1, GTF3C2, GTF3C5, HDAC7, HELZ2, HIGD2A, HYDIN, IDE, IFRD1, IQGAP2, IRF2BP2, KANK1, KDM3B, LIMCH1, LOC100129636, LOC101928236,
LPP, LYPLAL1, MAP2K1, MED29, MSTO1, MYH9, MYO5C, MZT1, NCEH1, NFRKB, NFXL1, NMD3, NUB1, NUP210, PARN, PCBD1, PCSK6, PCYT1A, PGM1, PPM1L, PPP6R3, PSMD12, PSME1, PSME2, RAB1B,
RAB28, RAB3GAP2, RAB7A, RAC1, RASSF2, RHOC, RNF220, RNF7, S100A11, SEC23IP, SETD2, SLC7A1, SLIT1, SMAP1, SUCLG2, TKFC, TNRC6B, TRAPPC12, VN1R110P, VPS53, YBX3, ZFAND2B, ZNF185, ZW10

Gene set: EW-22
Link: https://cellmodelpassports.sanger.ac.uk/passports/SIDM00196
